non-hodgkin lymphoma cell
Homo sapiens, Harmonizome dataset TISSUES Text-mining Tissue Protein Expression Evidence Scores

A heterogeneous group of malignant lymphomas, the only common feature being an absence of the giant Reed-Sternberg cells characteristic of Hodgkin's disease. They arise from the lymphoid components of the immune system, and present a clinical picture broadly similar to that of Hodgkin's disease except the disease is initially more widespread, with the most common manifestation being painless enlargement of one or more peripheral lymph nodes. (BRENDA Tissue and Enzyme Source Ontology, BTO_0002846)

Set type: tissue
Association: protein-tissue associations from automated text-mining of biomedical literature
Measurement: association by text-mining

Genes (317):
RASGRP1, RASGRP3, AGPAT2, METAP2, BCL2L11, TNFSF8, MAPKAPK2, ENDOG, HDAC6, TP53, BCL6, CTNND1, CD8B, ZHX2, BIRC2, BIRC3, APAF1, BCL2L1, XIAP, BAX, CASP3, CASP8, FOXO1, CADM1, AIFM1,
CCND1, TGFBR2, SYK, ZNF280A, PDPN, MYC, CASP9, BTK, NANOG, ABCG2, AKT1, SOX11, JADE3, HOXC12, GPR61, MDM2, PIK3IP1, SOX12, SREK1, RGS13, MTOR, MOB3B, TBC1D9, SFMBT2, PMAIP1,
CD5, SETMAR, HDGFL3, KLRK1, CD40LG, PHLPP2, CDKN1A, SUZ12, ATM, LYN, HAVCR2, CD40, CDK4, TNFRSF13C, CD19, GLIS2, KIR3DL3, ITGAL, XPO1, SGPL1, CD74, ABCA6, TNFSF10, MAP3K14, EIF4EBP1,
ROR1, DLEU2L, GLRA1, NCR1, RALB, MICA, FASLG, CDK9, BIK, LHX9, CKS1B, ABCE1, CYFIP2, HOXD10, NT5C2, PARP1, IGKV1D-42, STAT3, GZMA, ERAP2, EIF4E, HOXA11, PRF1, IGF2BP3, SEMG1,
CERS6, CCND2, MIR96, LOXL3, SERPINB9, SOX4, IRF4, NCAM1, NGDN, SMC1A, HOXD8, HLA-G, FUT4, ANXA5, GZMK, LOXL4, GDF1, TNFSF13B, CDK7, PRMT5, MLF1, CCND3, HDAC9, CDK6, RCC1,
GPX7, SKP1, CDKN2A, NUGGC, STAT4, FAF1, HRK, ZNF804A, HLA-C, ATG3, MAP6, NEBL, CD70, H1-3, RXRG, IL2, HNRNPL, AK5, IL21, PRKDC, MIR17, PTEN, GDF7, PIK3CA, BNIP3L,
NSD2, ARHGAP32, ATP5F1B, CD37, BACH2, CIITA, YY1, TEAD2, SRC, DUSP5, IMPDH2, ALOX5, MDM4, IL22RA1, AICDA, CDC37, BRCA2, ING1, CENPF, KMT2B, CCNH, PIK3R1, MAP4, NR2F1, CXCR5,
CD38, ADSS2, PTF1A, HOXB7, RB1, FZD2, DVL2, ALDOC, HIC1, CDKN2C, BMI1, UHRF1, SDC2, CNR1, EZH2, HRAS, EN2, RPS6KB1, RING1, WNT3, PIM2, ATOH1, PIGF, CD27, MTAP,
SORL1, CXCL13, WNT2, LOXL2, CD58, ITGA3, TNF, CHEK2, SLC29A2, PRAME, MCM8, SP100, BCR, HLA-DRB1, DNAJB1, HCN4, RRM2, PCDH8, SDC4, PEBP1, RPS6, EGR1, FOXC1, HMGB2, GZMB,
HCN1, RASA1, GJD2, GRIA2, PAX7, RALA, AQP5, CD2AP, GRIA4, HAVCR1, LYZ, RAG1, CASQ1, TCF3, CD226, CASQ2, EVPL, RAG2, KIR2DL3, GNLY, NOD1, CASP7, NCF2, HLA-E, DIABLO,
CTRL, ITGB1, NCOR2, IRF6, ICAM2, IL13, BCL2, ITGA5, CD80, HPRT1, PAX6, HLA-DRB4, NLRP3, NR3C1, MGAT5, NCF1C, CD24, ICAM1, CD86, NCF1, KLRC1, MIR183, CALM2, CALM3, TLR1,
TPX2, CALM1, CD22, HDAC8, ICAM3, IL15, CD59, ABL1, RBL2, NOD2, ACP3, MMP2, NCF4, PRDM1, LOXL1, SULT2B1, ACVR1, NOTCH1, LTB, BIRC5, NHERF2, HSPA4, SMAD2, DBN1, NT5E,
LONP1, MKI67, MAP2, FLOT1, HSP90AA1, NFKBIA, TBX21, RELA, HOXA5, ROBO1, UBR5, CAV1, PYGB, IGH, PYGL, PYGM, SEBOX
